Organism: Homo sapiens
Source: Rat Genome Database disease ontology annotations
Evidence codes: IAGP association of genotype and phenotype

Genes annotated directly (1):
- RNU6-2 (RNA, U6 small nuclear 2): IAGP from ClinVar; IAGP from OMIM

Disease: retinitis pigmentosa 104
A retinitis pigmentosa that is charaterized by onset of night blindness and/or loss of peripheral vision in adolescence and that has material basis in heterozygous mutation in the RNU6-2 gene on chromosome 19p13.
Identifier: DOID:0051095
Parent terms: is a autosomal dominant disease; is a retinitis pigmentosa
